Organism: Mus musculus
Source: miEAA, miRTarBase mature

microRNAs (1):
mmu-miR-425-5p

microRNA set: Scaf8
